Disease: fetal akinesia deformation sequence syndrome 1
Species: Xenopus laevis
Database: Alliance of Genome Resources disease annotations
Description: A fetal akinesia deformation sequence that has material basis in homozygous or compound heterozygous mutation in the MUSK gene on chromosome 9q31.3.
Identifier: DOID:0111377
Synonyms: arthrogryposis multiplex congenita, pulmonary hypoplasia; Arthrogryposis multiplex congenita, pulmonary hypoplasia, cryptorchidism, and unusual ophthalmological findings; Arthrogryposis multiplex congenita with pulmonary hypoplasia; FADS1; Fetal Akinesia Deformation Sequence 1; Fetal akinesia sequence
Parent terms: is a autosomal recessive disease; is a fetal akinesia deformation sequence syndrome
Evidence codes: IEA electronic annotation

Associated genes (2):
- musk.L (muscle associated receptor tyrosine kinase L homeolog): implicated via orthology, IEA based on MUSK (Hsa)
- musk.S (muscle associated receptor tyrosine kinase S homeolog): implicated via orthology, IEA based on MUSK (Hsa)
